Organism: Candida albicans SC5314
Source: Gene Ontology annotations
Aspect: biological process
Evidence codes: IEA electronic annotation

Genes annotated directly (1):
- CAALFM_CR09310WA (protein-lysine N-methyltransferase): acts upstream of or within, IEA

GO term: peptidyl-lysine methylation
The methylation of peptidyl-lysine to form either the mono-, di- or trimethylated derivative.
Identifier: GO:0018022
Parent terms: is a protein methylation; is a peptidyl-lysine modification
